PMC2720036__F1
Homo sapiens, Harmonizome dataset PFOCR Pathway Figure Associations 2024

Selective Raf Inhibition in Cancer Therapy (Pathway Figure Optical Character Recognition, )

Study: PMC2720036
Link: https://pfocr.wikipathways.org/figures/PMC2720036__F1.html
Set type: pathway
Association: protein-pathway associations extracted from figures in published literature
Measurement: association by literature curation

Genes (9):
BCL2, SRC, PPA2, CCND1, GRB2, ELK1, BRAF, BAD, BAG1
